Diplopia
Homo sapiens, Harmonizome dataset DisGeNET Gene-Phenotype Associations

Diplopia is a condition in which a single object is perceived as two images, it is also known as double vision. (Human Phenotype Ontology, HP_0000651)

Link: https://www.disgenet.org/browser/0/1/0/C0012569
Set type: phenotype
Association: gene-phenotype associations curated from genetic association studies
Measurement: genetic association by data aggregation from genome-wide association and other genetic association studies

Genes (75):
- ATP1A2 (ATPase Na+/K+ transporting subunit alpha 2)
- EIF4G1 (eukaryotic translation initiation factor 4 gamma 1)
- KCND3 (potassium voltage-gated channel subfamily D member 3)
- SNAP25 (synaptosome associated protein 25)
- JAG1 (jagged canonical Notch ligand 1)
- LRP4 (LDL receptor related protein 4)
- SLC1A3 (solute carrier family 1 member 3)
- GBA1 (glucosylceramidase beta 1)
- MYO5A (myosin VA)
- AGRN (agrin)
- NOP56 (NOP56 ribonucleoprotein)
- SPTBN2 (spectrin beta, non-erythrocytic 2)
- DKK1 (dickkopf Wnt signaling pathway inhibitor 1)
- MAPT (microtubule associated protein tau)
- PINK1 (PTEN induced kinase 1)
- AIP (AHR interacting HSP90 co-chaperone)
- PARK7 (Parkinsonism associated deglycase)
- VPS13C (vacuolar protein sorting 13 homolog C)
- TMEM240 (transmembrane protein 240)
- CACNA1A (calcium voltage-gated channel subunit alpha1 A)
- PTPN22 (protein tyrosine phosphatase non-receptor type 22)
- TGFB1 (transforming growth factor beta 1)
- AFG3L2 (AFG3 like matrix AAA peptidase subunit 2)
- COL13A1 (collagen type XIII alpha 1 chain)
- FGFR2 (fibroblast growth factor receptor 2)
- RAPSN (receptor associated protein of the synapse)
- GIGYF2 (GRB10 interacting GYF protein 2)
- HLA-DRB1 (major histocompatibility complex, class II, DR beta 1)
- SLC5A7 (solute carrier family 5 member 7)
- ERCC3 (ERCC excision repair 3, TFIIH core complex helicase subunit)
- SYT2 (synaptotagmin 2)
- CHRNE (cholinergic receptor nicotinic epsilon subunit)
- ANO10 (anoctamin 10)
- DNAJC13 (DnaJ heat shock protein family (Hsp40) member C13)
- KCNA1 (potassium voltage-gated channel subfamily A member 1)
- CHRNA1 (cholinergic receptor nicotinic alpha 1 subunit)
- HTRA2 (HtrA serine peptidase 2)
- PODXL (podocalyxin like)
- MEN1 (menin 1)
- ATXN3 (ataxin 3)
- ERCC2 (ERCC excision repair 2, TFIIH core complex helicase subunit)
- VPS35 (VPS35 retromer complex component)
- CACNA1G (calcium voltage-gated channel subunit alpha1 G)
- ERCC5 (ERCC excision repair 5, endonuclease)
- SNCA (synuclein alpha)
- CHAT (choline O-acetyltransferase)
- SLC25A1 (solute carrier family 25 member 1)
- NAB2 (NGFI-A binding protein 2)
- ERCC4 (ERCC excision repair 4, endonuclease catalytic subunit)
- XPA (XPA, DNA damage recognition and repair factor)
- SERPINI1 (serpin family I member 1)
- TPP1 (tripeptidyl peptidase 1)
- AK9 (adenylate kinase 9)
- VAMP1 (vesicle associated membrane protein 1)
- DARS2 (aspartyl-tRNA synthetase 2, mitochondrial)
- UCHL1 (ubiquitin C-terminal hydrolase L1)
- CHRND (cholinergic receptor nicotinic delta subunit)
- MYO9A (myosin IXA)
- HLA-DQB1 (major histocompatibility complex, class II, DQ beta 1)
- TOP3A (DNA topoisomerase III alpha)
- PDCD1 (programmed cell death 1)
- DNAJC6 (DnaJ heat shock protein family (Hsp40) member C6)
- CDH23 (cadherin related 23)
- CHRNB1 (cholinergic receptor nicotinic beta 1 subunit)
- DOK7 (docking protein 7)
- MUSK (muscle associated receptor tyrosine kinase)
- SLC18A3 (solute carrier family 18 member A3)
- TUBB6 (tubulin beta 6 class V)
- STAT6 (signal transducer and activator of transcription 6)
- PRNP (prion protein (Kanno blood group))
- PRKN (parkin RBR E3 ubiquitin protein ligase)
- LRRK2 (leucine rich repeat kinase 2)
- SCN4A (sodium voltage-gated channel alpha subunit 4)
- SLC2A1 (solute carrier family 2 member 1)
- NFKB2 (nuclear factor kappa B subunit 2)
